Proteasome (PS)
Therapeutic Target Database, successful target



Drugs by highest clinical status
Approved: Carfilzomib (modulator); MLN9708 (modulator); Bortezomib (modulator)
Phase 3: Marizomib (inhibitor)
Phase 2: Oprozomib; Delanzomib (modulator)
Phase 1: GSK3494245
Terminated: PS-519 (modulator)
Investigative: MG-101 (modulator)
